# positive regulation of insulin secretion involved in cellular response to glucose stimulus

Organism: Bos taurus
Source: Gene Ontology annotations
Aspect: biological process
Evidence codes: IBA biological aspect of ancestor; IEA electronic annotation; ISS sequence or structural similarity

Any process that increases the frequency, rate or extent of the regulated release of insulin that contributes to the response of a cell to glucose.

Genes annotated directly (2):
- GCG (glucagon): involved in, IBA; IEA
- GPLD1 (glycosylphosphatidylinositol specific phospholipase D1): involved in, ISS

Genes annotated directly: involved in, IEA (11):
- CACNG4 (calcium voltage-gated channel auxiliary subunit gamma 4)
- MLXIPL (MLX interacting protein like)
- CACNA2D1 (calcium voltage-gated channel auxiliary subunit alpha2delta 1)
- BAIAP3 (BAI1 associated protein 3)
- EFNA5 (ephrin A5)
- TRPM5 (transient receptor potential cation channel subfamily M member 5)
- RFX6 (regulatory factor X6)
- ABCC8 (ATP binding cassette subfamily C member 8)
- NR1H4 (nuclear receptor subfamily 1 group H member 4)
- PPP3CB (protein phosphatase 3 catalytic subunit beta)
- RAC1 (Rac family small GTPase 1)

Identifier: GO:0035774
Synonyms: positive regulation of insulin secretion in response to glucose
Parent terms: is a positive regulation of insulin secretion; is a regulation of insulin secretion involved in cellular response to glucose stimulus
Regulates: positively regulates insulin secretion involved in cellular response to glucose stimulus
